Myopia 26, X-Linked, Female-Limited
Homo sapiens, Rat Genome Database disease ontology annotations

A disease characterized by female-limited, early-onset high myopia. The fundus of patients shows a tigroid appearance, and there is a temporal crescent of the optic nerve head. MYP26 is caused by mutation in the ARR3 gene on chromosome Xq13. (OMIM)

Identifier: DOID:9009093
Synonyms: ARR3-RELATED CONDITION; MYP26; X-linked female-limited myopia 26
Parent terms: is a X-linked monogenic disease; is a myopia
Evidence codes: IAGP association of genotype and phenotype

Genes annotated directly (1):
- ARR3 (arrestin 3): IAGP from ClinVar; IAGP from OMIM; IAGP from ClinVar PMID:25741868; 1 more
